Gefitinib TTD 00008188
Homo sapiens, Enrichr library DSigDB

Set type: genes related to a drug: targets, kinase assay hits, perturbation signatures and literature links
Resource: http://tanlab.ucdenver.edu/DSigDB/DSigDBv1.0/

Genes (11):
- SLK (STE20 like kinase)
- GMNN (geminin DNA replication inhibitor)
- AHR (aryl hydrocarbon receptor)
- EGFR (epidermal growth factor receptor)
- ESR1 (estrogen receptor 1)
- MET (MET proto-oncogene, receptor tyrosine kinase)
- MAPT (microtubule associated protein tau)
- ERBB2 (erb-b2 receptor tyrosine kinase 2)
- YES1 (YES proto-oncogene 1, Src family tyrosine kinase)
- PIM1 (Pim-1 proto-oncogene, serine/threonine kinase)
- NFE2L2 (NFE2 like bZIP transcription factor 2)
